# CAMK1D (calcium/calmodulin dependent protein kinase ID)

Organism: Homo sapiens
Source: KEA3, PIPs library
Content: binding partners predicted by PIPs

Interacting proteins (6):
- SP1 (Sp1 transcription factor)
- MBD3 (methyl-CpG binding domain protein 3)
- CALM2 (calmodulin 2)
- PRKCE (protein kinase C epsilon)
- CSNK2A1 (casein kinase 2 alpha 1)
- SGTA (small glutamine rich tetratricopeptide repeat co-chaperone alpha)
